GO term: SAGA-type complex
Species: Saccharomyces cerevisiae S288C
Database: Gene Ontology annotations
Description: A histone acetyltransferase complex that acetylates nucleosomal histones H2B, H3, or H4 and is required for the expression of a subset of Pol II-transcribed genes. This complex includes the acetyltransferases GCN5/KAT2A or PCAF/KAT2B, several proteins of the ADA, SGF and SPT families, and several TBP-associate proteins (TAFs).
Identifier: GO:0070461
Synonyms: SAGA family complex
Parent terms: is a histone acetyltransferase complex
Child terms with annotated genes: SAGA complex (20); SLIK (SAGA-like) complex (19); ADA complex (6)
Aspect: cellular component
Evidence codes: IBA biological aspect of ancestor; IEA electronic annotation

Genes annotated directly (4):
- ADA2 (chromatin-binding transcription regulator ADA2): part of, IBA
- HFI1 (Hfi1p): part of, IEA
- SGF11 (SAGA histone acetyltransferase complex subunit SGF11): part of, IEA
- TAF12 (Taf12p): part of, IEA

Further genes annotated to more specific terms (18):
- UBP8 (ubiquitin-specific protease UBP8)
- GCN5 (histone acetyltransferase GCN5)
- TAF9 (chromatin modification protein)
- TAF5 (chromatin modification protein)
- TAF10 (Taf10p)
- SPT20 (Spt20p)
- SGF29 (Sgf29p)
- CHD1 (chromatin-remodeling ATPase CHD1)
- SPT8 (SAGA complex subunit SPT8)
- SGF73 (deubiquitination module subunit SGF73)
- AHC1 (Ahc1p)
- SPT7 (SAGA histone acetyltransferase complex subunit SPT7)
- TAF6 (TATA-binding protein-associated factor TAF6)
- AHC2 (Ahc2p)
- NGG1 (histone acetyltransferase NGG1)
- SUS1 (Sus1p)
- SPT3 (transcriptional regulator SPT3)
- TRA1 (histone acetyltransferase TRA1)
